Organism: Mus musculus
Source: Gene Ontology annotations
Aspect: biological process
Evidence codes: IEA electronic annotation; ISO sequence orthology

Genes annotated directly (1):
- Ajap1 (adherens junction associated protein 1): involved in, IEA; ISO

GO term: regulation of polarized epithelial cell differentiation
Any process that modulates the frequency, rate or extent of polarized epithelial cell differentiation.
Identifier: GO:0030860
Parent terms: is a regulation of epithelial cell differentiation; is a regulation of animal organ morphogenesis
Regulates: regulates polarized epithelial cell differentiation
